# primary ovarian follicle growth

Organism: Mus musculus
Source: Gene Ontology annotations
Aspect: biological process
Evidence codes: IMP mutant phenotype; ISO sequence orthology

Increase in size of primary follicles including oocyte growth and granulosa and/or theca cell proliferation until more than one layer of granulosa cells is present (preantral follicle).

Genes annotated directly (4):
- Fshr (follicle stimulating hormone receptor): acts upstream of or within, IMP PMID:12801993
- Nr5a2 (nuclear receptor subfamily 5, group A, member 2): involved in, IMP PMID:33441767
- Sohlh2 (spermatogenesis and oogenesis specific basic helix-loop-helix 2): acts upstream of or within, IMP PMID:18753606
- Src (src proto-oncogene, non-receptor tyrosine kinase): involved in, ISO

Identifier: GO:0001545
Parent terms: is a ovulation cycle process; is a developmental growth; part of ovarian follicle development
